earlystage
Homo sapiens, Harmonizome dataset GeneRIF Biological Term Annotations

Set type: biological term
Association: gene-biological term associations from literature-supported statements describing functions of genes
Measurement: association by literature curation

Genes (180):
ABCB1, ADIPOQ, AGER, ALB, APAF1, APLN, APOA1, APOE, APP, ATG5, BCL2, BCL6, BCL7A, BCRP1, BECN1, BIRC5, BMI1, BRCA1, BRF2, CA9, CCL7, CCND1, CCR2, CCR7, CD44,
CDH3, CDKN1A, CDKN2A, CDX2, CEACAM5, CHEK2, CHGA, CHST4, CISD2, CIZ1, CKAP2, CLDN1, CLDN4, CLDN7, CLU, COMP, CRY1, CSF1, CST3, CTNNB1, CTNND1, CXCL14, CXCR4, DIABLO, DIRAS3,
DKK1, DKK2, DMRT1, E2F3, EGFR, EPO, ERBB2, ESR1, EZH2, F13A1, F3, FGFR1, FGFR3, FOXM1, GATA4, HBA1, HECA, HIF1A, HLA-G, HMGA2, HOXB13, IFNG, IGF1, IGF2, IL10,
IL17A, IL17RB, IL18, IL1R1, IL1RN, IL3RA, IL6, KDR, KIT, KLF4, KLK4, KRAS, KRT19, LEP, LRRK2, MACC1, MAD2L1, MAPT, MDC1, MDM2, MIR1254-1, MIR142, MIR149, MIR196A1, MIR34B,
MIR374A, MIR574, MIRLET7A1, MKI67, MSLN, MTA1, MUC1, MYBPC3, MYC, MYH9, NDUFAF6, NEFL, NELL1, NFE2L2, NGF, NOS3, NUPR1, OCLN, PARK7, PC, PDPK1, PEBP1, PIK3CA, PON1, PPP1R13L,
PROM1, PRSS50, PSEN1, PTEN, PTGS2, PTH1R, PTHLH, RGR, RHOF, RRM2, RRM2B, S100A8, S100A9, SFN, SLC12A6, SLC12A7, SLC6A3, SMARCA2, SMG1, SNCA, SND1, SORL1, SOX17, SPINK1, SREBF2,
SSX2, SSX3, SSX4, STOML2, STX1A, TCF21, TERT, TGFB1, TIMP4, TJP1, TLR3, TLR4, TMSB4X, TNF, TNFRSF10B, TNFRSF1A, TOMM40, TP53, TRPS1, TXNDC2, ULBP2, VDR, VEGFA, VEGFB, VHL,
WWP2, XRCC1, XRCC3, YES1, ZBTB24
